cellular oxidant detoxification
Rattus norvegicus, Gene Ontology annotations

Any process carried out at the cellular level that reduces or removes the toxicity superoxide radicals or hydrogen peroxide.

Identifier: GO:0098869
Parent terms: is a cellular detoxification
Child terms with annotated genes: removal of superoxide radicals (17); cellular detoxification of hydrogen peroxide (2)
Aspect: biological process
Evidence codes: IDA direct assay; IEA electronic annotation; IMP mutant phenotype; ISO sequence orthology

Genes annotated directly (6):
- Selenot (selenoprotein T): involved in, IDA PMID:26866473
- Nnt (nicotinamide nucleotide transhydrogenase): involved in, IMP PMID:22198343
- Sesn1 (sestrin 1): involved in, IEA; ISO
- Ambp (alpha-1-microglobulin/bikunin precursor): involved in, ISO
- Sesn2 (sestrin 2): involved in, ISO
- Prdx6 (peroxiredoxin 6): involved in, IEA; ISO

Genes annotated directly: involved in, IEA (57):
Alox5ap, Apoe, Apom, Clic1, Clic2, Cp, Duox2, Epx, Fabp1, Gpx1, Gpx2, Gpx3, Gpx4, Gpx5, Gpx6, Gpx7, Gpx8, Gsr, Gsta1, Gsta2, Gsta5, Gstk1, Gstm2, Gstm7, Gsto1,
Gsto2, Gstp1, Gstt1, Gstt2, Gstt3, Hba-a1, Hba-a2, Hbb-b1, Lpo, Ltc4s, Mgst1, Mgst2, Mgst3, Mgst3l1, Nxn, Prdx3, Prdx4, Prdx5, Prxl2a, Ptges, Ptgs1, Ptgs2, Pxdn, Selenos, Srxn1,
Tp53inp1, Tpo, Txndc2, Txnrd1, Txnrd2, Txnrd3, Ubiad1

Shown not to apply (1):
- Sesn2 : involved in, ISO

Further genes annotated to more specific terms (19):
Apoa4, Atp7a, Cat, Ccs, Cygb, Fancc, Mb, Mpo, Mt3, Nos3, Nqo1, Park7, Prdx1, Prdx1l1, Prdx2, Sod1, Sod2, Sod3, Txn1
